Organism: Sus scrofa
Source: Gene Ontology annotations
Aspect: biological process
Evidence codes: IEA electronic annotation

Genes annotated directly (1):
- SHH (sonic hedgehog signaling molecule): involved in, IEA

GO term: positive regulation of kidney smooth muscle cell differentiation
Any process that activates or increases the frequency, rate or extent of kidney smooth muscle cell differentiation.
Identifier: GO:2000358
Parent terms: is a positive regulation of smooth muscle cell differentiation; is a regulation of kidney smooth muscle cell differentiation
Regulates: positively regulates kidney smooth muscle cell differentiation
